# positive regulation of myeloid cell apoptotic process

Organism: Homo sapiens
Source: Gene Ontology annotations
Aspect: biological process
Evidence codes: IDA direct assay

Any process that activates or increases the frequency, rate, or extent of myeloid cell apoptotic process.

Genes annotated directly (1):
- ADIPOQ (adiponectin, C1Q and collagen domain containing): involved in, IDA PMID:10961870

Further genes annotated to more specific terms (9):
- ANXA1 (annexin A1)
- CDKN2A (cyclin dependent kinase inhibitor 2A)
- FCAR (Fc alpha receptor)
- HCAR2 (hydroxycarboxylic acid receptor 2)
- MEF2C (myocyte enhancer factor 2C)
- MIAT (myocardial infarction associated transcript)
- PIK3CB (phosphatidylinositol-4,5-bisphosphate 3-kinase catalytic subunit beta)
- PIK3CD (phosphatidylinositol-4,5-bisphosphate 3-kinase catalytic subunit delta)
- SIRT1 (sirtuin 1)

Identifier: GO:0033034
Synonyms: up regulation of myeloid cell apoptosis; up-regulation of myeloid cell apoptosis; upregulation of myeloid cell apoptosis
Parent terms: is a regulation of myeloid cell apoptotic process; is a positive regulation of apoptotic process
Regulates: positively regulates myeloid cell apoptotic process
Child terms with annotated genes: positive regulation of neutrophil apoptotic process (5); positive regulation of macrophage apoptotic process (4)
